# glucose homeostasis (GO:0042593)

Organism: Homo sapiens
Source: miEAA, GO Annotations mature

microRNAs (1):
- hsa-miR-33a-5p
